obesity
Homo sapiens, Harmonizome dataset Phosphosite Textmining Biological Term Annotations

An eating-related disorder in which excess body fat has accumulated to such an extent that health may be negatively affected. It is commonly defined as a body mass index (weight divided by height squared) of 30 kg/m2 or higher.. A status with BODY WEIGHT that is grossly above the acceptable or desirable weight, usually due to accumulation of excess FATS in the body. The standards may vary with age, sex, genetic or cultural background. In the BODY MASS INDEX, a BMI greater than 30.0 kg/m2 is considered obese, and a BMI greater than 40.0 kg/m2 is considered morbidly obese (MORBID OBESITY). (Experimental Factor Ontology, EFO_0001073)

Set type: biological term
Association: protein-biological term associations by occurrence of biological term in abstracts of publications describing phosphosite on protein
Measurement: association by text-mining

Genes (74):
ACACA, ACACB, AKT1, APPL1, ATP5F1B, CDK5, CEBPB, CREB1, CRTC2, CTTN, DGAT1, EIF2AK3, EIF2S1, EIF4EBP1, ELK1, EP300, ERBB2, ERN1, FOXO1, GATA2, GRB14, GSK3A, GSK3B, GYS1, HDAC5,
HMGCS2, IFNAR1, IKBKB, INSR, IPMK, IRS1, IRS2, JAK2, LEPR, LIPE, MAP3K11, MAPK1, MAPK14, MAPK3, MAPK8, MAPK9, MC4R, MTOR, NFATC4, NOS3, NR0B2, NR3C1, NTRK2, PPARG, PPARGC1A,
PRKAA1, PRKAA2, PRKCD, PRKCE, PRKCQ, PRKCZ, RPS6, RPS6KB1, RYR2, SGK1, SIRT1, SLC12A3, SLC9A3, SQSTM1, SRC, SREBF1, STAT1, STAT3, STAT5A, STAT5B, STXBP3, TBC1D1, TSC2, XBP1
